Organism: Mus musculus
Source: Alliance of Genome Resources disease annotations
Evidence codes: IEA electronic annotation

Associated genes (1):
- Bag3 (BCL2-associated athanogene 3): implicated via orthology, IEA based on BAG3 (Hsa)

Disease: autosomal dominant distal hereditary motor neuronopathy 15
An autosomal dominant distal hereditary motor neuronopathy that is characterized by adult onset of slowly progressive distal weakness and atrophy of the lower limbs associated with absent reflexes and that has material basis in heterozygous mutation in the BAG3 gene on chromosome 10q26.
Identifier: DOID:0051042
Synonyms: HMND15; NEUROPATHY, DISTAL HEREDITARY MOTOR, AUTOSOMAL DOMINANT 15
Parent terms: is a autosomal dominant distal hereditary motor neuronopathy
